Phenotype: abnormal shmoo morphology
Species: Schizosaccharomyces pombe
Database: PomBase single-locus phenotype annotations
Description: A physical cellular phenotype in which the size, shape, or structure of the mating projection is abnormal.
Identifier: FYPO:0000357
Synonyms: abnormal conjugation tube morphology; abnormal mating projection morphology
Parent terms: is a abnormal subcellular component
Child terms with annotated genes: shmoo with long tip (106); shmoo with flat tip (1)

Genes whose perturbation gives this phenotype (33):
- tos4 (transcription factor): tos4delta (deletion, microscopy) PMID:28410370
- git3 (G-protein-coupled receptor Git3): git3delta (deletion, microscopy) PMID:28410370
- mei2 (RNA-binding protein Mei2): mei2delta (deletion, microscopy) PMID:28410370
- SPOM_SPBC1683.02 (adenine/adenosine deaminase family protein): dea3delta (deletion, microscopy) PMID:28410370
- rga3 (Rho-type GTPase-activating protein Rga3): rga3deltaGAP (partial_amino_acid_deletion, Not assayed or wild type, microscopy) PMID:30279276; rga3delta (deletion, microscopy) PMID:30279276; rga3deltaC1 (partial_amino_acid_deletion, Not assayed or wild type, microscopy) PMID:30279276
- SPOM_SPBP4H10.16C (phosphatase activator): SPBP4H10.16cdelta (deletion, microscopy) PMID:28410370
- SPOM_SPBC1683.12 (nicotinic acid plasma membrane transporter): SPBC1683.12delta (deletion, microscopy) PMID:28410370
- ypa1 (type 2A protein phosphatase regulator): ypa1delta (deletion, microscopy) PMID:28410370
- klp6 (kinesin-8 family plus-end directed microtubule motor Klp6): klp6delta (deletion, microscopy) PMID:28410370
- pdp3 (PWWP domain-containing protein): pdp3delta (deletion, microscopy) PMID:28410370
- uge1 (UDP-glucose 4-epimerase Uge1): uge1delta (deletion, microscopy) PMID:28410370
- hhp2 (serine/threonine protein kinase (CK1 family) Hhp2): hhp2delta (deletion, microscopy) PMID:28410370
- rec12 (DNA topoisomerase type II (DSB-forming) Rec12/Spo11): rec12delta (deletion, microscopy) PMID:28410370
- SPOM_SPBC1773.03C (aminotransferase): SPBC1773.03cdelta (deletion, microscopy) PMID:28410370
- mam3 (cell surface adhesion protein for conjugation Mam3): mam3delta (deletion, microscopy) PMID:28410370
- cuf1 (Cu-sensing transcription factor Cuf1): cuf1delta (deletion, microscopy) PMID:28410370
- srb11 (cyclin CycC-like Srb mediator subunit Srb11): srb11delta (deletion, microscopy) PMID:28410370
- prm1 (conjugation protein Prm1): prm1delta (deletion, microscopy) PMID:28410370
- clr3 (class 2 histone deacetylase Clr3): clr3delta (deletion, microscopy) PMID:28410370
- rip1 (ubiquinol--cytochrome-c reductase catalytic subunit Rip1): rip1delta (deletion, microscopy) PMID:28410370
- arp8 (Ino80 complex subunit Arp8): arp8delta (deletion, microscopy) PMID:28410370
- mei3 (meiosis inducing protein Mei3;protein Mei3): mei3delta (deletion, microscopy) PMID:28410370
- tgp1 (plasma membrane glycerophosphodiester transmembrane transporter): tgp1delta (deletion, microscopy) PMID:28410370
- rpl1902 (60S ribosomal protein L19): rpl1902delta (deletion, microscopy) PMID:28410370
- cis4 (Golgi zinc importer, CDF family, Cis4): cis4delta (deletion, microscopy) PMID:28410370
- ahk1 (protein ahk1): ahk1delta (deletion, microscopy) PMID:28410370
- cwh43 (glycosylceramide biosynthesis protein): cwh43delta (deletion, microscopy) PMID:28410370
- slm1 (cytoskeletal signaling protein): slm1delta (deletion, microscopy) PMID:28410370
- sdh6 (succinate dehydrogenase assembly factor 1): sdh6delta (deletion, microscopy) PMID:28410370
- afg1 (AFG1 family ATPase): afg1delta (deletion, microscopy) PMID:28410370
- mug121 (protein mug121): mug121delta (deletion, microscopy) PMID:28410370
- nab3 (poly(A)-binding protein Nab3): nab3delta (deletion, microscopy) PMID:28410370
- pom34 (nucleoporin Pom34): pom34delta (deletion, microscopy) PMID:28410370

Further genes annotated to more specific terms (101):
ago1 alp16 alr1 avl9 car2 cpn1 cwf11 cwf12 dss4 eta2 fap1 fnp1 fsh2 fus1 gap1 gcn20 gef1 gid10 gls2 hem2 htr12 ips1 kex1 laf1 ldb1
lsg1 map4 med13 mnr2 mrpl39 mug115 mug117 mug94 mus81 ncs1 nde1 nfu1 nud3 oac1 ofd1 pdr16 pet127 pha2 plg7 pnc1 ppk14 ppk26 ppk30 prt1 ptn1
qcr2 qng1 ras1 rbm17 rcf2 rga2 rga5 rpa12 rqt4 snx41 SPOM_SPAC11D3.01C SPOM_SPAC1B3.01C SPOM_SPAC20G8.02 SPOM_SPAC22A12.17C SPOM_SPAC23H3.11C SPOM_SPAC29E6.07 SPOM_SPAC458.02C SPOM_SPAC5H10.10 SPOM_SPAC6C3.03C SPOM_SPAP27G11.12 SPOM_SPAPB2B4.07 SPOM_SPBC11C11.06C SPOM_SPBC1271.07C SPOM_SPBC1683.04 SPOM_SPBC16G5.07C
SPOM_SPBC16G5.17 SPOM_SPBC17G9.12C SPOM_SPBC18H10.05 SPOM_SPBC20F10.03 SPOM_SPBC2A9.03 SPOM_SPBC8E4.05C SPOM_SPBPB2B2.07C SPOM_SPCC126.12 SPOM_SPCC23B6.02C SPOM_SPCC613.01 SPOM_SPCC777.12C ssd2 ssm4 stt4 swi6 sxa1 sxa2 tcb2 ted1 tps2 tsc1 utr4 uvi31 vid27 wos2
ypt7
